Organism: Homo sapiens
Source: miEAA, miRPathDB GO Biological process mature

microRNAs (13):
- hsa-miR-125a-5p
- hsa-miR-135a-5p
- hsa-miR-146a-5p
- hsa-miR-146b-5p
- hsa-miR-199a-5p
- hsa-miR-205-5p
- hsa-miR-22-3p
- hsa-miR-27a-3p
- hsa-miR-29a-3p
- hsa-miR-29b-3p
- hsa-miR-33a-5p
- hsa-miR-451a
- hsa-miR-574-3p

microRNA set: regulation of secretion
